Organism: Homo sapiens
Source: DisGeNET, all sources
Class: Congenital Abnormality

Score 0.1 to 0.3 (23):
FANCB, FOXF1, WNT3, ZIC3, TP63, RPGRIP1L, GRIP1, B9D1, WDPCP, TMEM216, MKS1, CEP55, RPGRIP1, CC2D2A, TMEM231, CSPP1, TCTN2, FRAS1, CEP290, B9D2, TMEM107, TMEM67, FREM2

Disease: Urethral atresia
UMLS: C1610065
